cellular response to amino acid starvation
Homo sapiens, miEAA, miRPathDB GO Biological process mature

microRNAs (22):
hsa-miR-199a-5p, hsa-miR-106b-5p, hsa-miR-34a-5p, hsa-miR-17-5p, hsa-miR-4761-3p, hsa-miR-152-3p, hsa-miR-639, hsa-miR-20a-5p, hsa-miR-101-3p, hsa-miR-133a-3p, hsa-miR-133b, hsa-miR-519d-3p, hsa-miR-423-3p, hsa-miR-9-3p, hsa-miR-519a-3p, hsa-miR-106a-5p, hsa-miR-494-3p, hsa-miR-519c-3p, hsa-miR-196b-5p, hsa-miR-20b-5p, hsa-miR-19a-3p, hsa-miR-1288-3p
